Organism: Mus musculus
Source: Alliance of Genome Resources disease annotations
Evidence codes: IEA electronic annotation

Associated genes (2):
- Stxbp1 (syntaxin binding protein 1): implicated via orthology, IEA based on Rop (Dme), STXBP1 (Hsa)
- Stxbp2 (syntaxin binding protein 2): implicated via orthology, IEA based on Rop (Dme)

Disease: developmental and epileptic encephalopathy 4
A developmental and epileptic encephalopathy characterized by onset of tonic seizures in early infancy and severely impaired psychomotor development that has material basis in heterozygous mutation in the STXBP1 gene on chromosome 9q34.1.
Identifier: DOID:0080436
Synonyms: DEE4; early infantile epileptic encephalopathy 4; EIEE4; STXBP1-related disorder
Parent terms: is a early infantile epileptic encephalopathy; is a autosomal dominant disease; is a developmental and epileptic encephalopathy
